Organism: Homo sapiens
Source: Enrichr library GlyGen Glycosylated Proteins 2022
Set type: proteins carrying a glycan
Resource: https://www.glygen.org/

Genes (134):
ABHD12, ADAM15, ADAM17, ADGRB3, AEBP1, ALCAM, AOC3, APOB, APOD, APOM, ASAH1, ATRN, AZGP1, BGN, BTN1A1, C2, C3, CD14, CD276, CD4, CD47, CD68, CDCP1, CDH13, CDH5,
CERS2, CFB, CFH, CGA, CILP, CLN5, CLU, CNTN1, COG5, COL12A1, COL6A1, COL6A2, COL6A3, CPD, CSN1S1, CTSD, DAG1, DCN, DSC2, DSG2, ELAPOR1, ENTPD1, EPCAM, F11R, F2,
FBN1, FBN2, FBN3, FGB, FN1, FOLR1, GAA, GGH, GLA, GLG1, GNPTG, GOLM1, HEG1, HJURP, HLA-DRA, HPX, HRG, HSPG2, ICAM2, IGF2R, ITGAM, ITGB1, JAK1, JCHAIN, KLK3,
LAMP1, LAMP2, LGALS3BP, LTF, LUM, MAN2B1, MAN2B2, MET, MFGE8, MPZL1, MSLN, MXRA5, NAGA, NAGLU, NRCAM, NTRK2, OIT3, OS9, OSMR, PAEP, PIGR, PLAT, PLD4, PLG, PLXNB2,
PON1, POSTN, PROM1, PSAP, PTK7, PTPRC, PTPRF, PTPRK, PXDN, RHOBTB3, SAA4, SCARB2, SERPINA1, SERPINA5, SERPINC1, SFRP4, SIGLEC14, SIRPA, SIRPB1, SMPDL3A, SPARC, SPON1, SSR1, STT3B, SUSD2,
SYPL1, TEK, THBS1, TM9SF3, TMEM87A, TNC, TNN, TSPAN1, VTN

Gene list: G82463GQ
